Organism: Caenorhabditis elegans
Source: Gene Ontology annotations
Aspect: biological process
Evidence codes: IBA biological aspect of ancestor; IDA direct assay; IEA electronic annotation; IMP mutant phenotype; ISS sequence or structural similarity

Genes annotated directly (4):
- lin-41 (Protein lin-41): involved in, IMP PMID:28111013
- parn-1 (3'-5' exoribonuclease parn-1): involved in, IMP PMID:23843623; IDA PMID:26919432
- puf-6 (Pumilio domain-containing protein 6): involved in, ISS PMID:11858839
- puf-9 (PUM-HD domain-containing protein): involved in, ISS PMID:11858839

Genes annotated directly: involved in, IEA (4):
- ntl-9 (CCR4-NOT transcription complex subunit 9)
- skih-2 (Helicase SKI2W)
- pnpt-1 (polyribonucleotide nucleotidyltransferase)
- dcap-2 (m7GpppN-mRNA hydrolase dcap-2)

Genes annotated directly: involved in, IBA (4):
disl-2, tsn-1, C23G10.2, angl-1

Further genes annotated to more specific terms (93):
ccch-2, tiar-1, ain-2, smg-2, ain-1, Y47H10A.5, ccf-1, rnp-4, panl-2, lsm-4, F10E7.5, dom-3, smg-4, crn-5, pde-12, panl-3, ZK1248.15, F43E2.1, lsm-1, pelo-1, Y47H10A.3, ncbp-1, smg-3, F33D11.10, rle-1,
usip-1, exos-3, F07H5.10, patr-1, dcap-1, let-711, tiar-2, lsm-7, mex-5, ttc-37, Y116A8C.20, mex-6, F43H9.3, exos-9, exos-1, sup-46, eol-1, ntl-11, mag-1, pos-1, dcs-1, moe-3, dct-13, Y47H10A.4, ntl-4,
oma-2, prp-19, exos-8, ntl-3, rde-3, M01G12.14, C35D6.4, crn-3, oma-1, pup-2, exos-7, ntl-2.2, pie-1, exos-4.2, edc-4, smg-8, hel-1, smg-6, xrn-2, mex-1, Y60A9.3, ntl-2.1, edc-3, ccr-4, exos-4.1,
ncbp-2, gla-3, smg-9, smgl-1, Y116A8C.19, smg-1, C37H5.14, exos-2, xrn-1, cid-1, dis-3, M01G12.7, smgl-2, M01G12.9, ccch-5, smg-5, ccch-1, F38C2.7

GO term: mRNA catabolic process
The chemical reactions and pathways resulting in the breakdown of mRNA, messenger RNA, which is responsible for carrying the coded genetic 'message', transcribed from DNA, to sites of protein assembly at the ribosomes.
Identifier: GO:0006402
Synonyms: mRNA breakdown; mRNA catabolism; mRNA degradation
Parent terms: is a RNA catabolic process; is a negative regulation of gene expression; is a mRNA metabolic process
Child terms with annotated genes: nuclear-transcribed mRNA catabolic process (92); mitochondrial mRNA catabolic process (1); polyuridylation-dependent mRNA catabolic process (7)
